Organism: Homo sapiens
Source: CellMarker 2.0
Tissue: Brain
Condition: normal

Marker genes (17):
- SPP1 (secreted phosphoprotein 1): experiment (PMID 32783945)
- AIF1 (allograft inflammatory factor 1): experiment (PMID 33081847)
- Ly6G: experiment (PMID 31156629)
- CD33 (CD33 molecule): experiment (PMID 34162860)
- TYROBP (transmembrane immune signaling adaptor TYROBP): experiment (PMID 32783945)
- CD68 (CD68 molecule): experiment (PMID 34853891)
- APOC1 (apolipoprotein C1): experiment (PMID 32783945)
- CCR2 (C-C motif chemokine receptor 2): review (PMID 34223696)
- CD14 (CD14 molecule): experiment (PMID 34162860, 34594037)
- CX3CR1 (C-X3-C motif chemokine receptor 1): experiment (PMID 33432193)
- sCD163: experiment (PMID 32418239)
- PTPRC (protein tyrosine phosphatase receptor type C): review (PMID 34223696)
- C1QB (complement C1q B chain): experiment (PMID 33592174)
- ITGAM (integrin subunit alpha M): experiment (PMID 34162860)
- TMEM119 (transmembrane protein 119): experiment (PMID 34162860)
- CD74 (CD74 molecule): experiment (PMID 33432193)
- C1QC (complement C1q C chain): experiment (PMID 32783945, 33592174)

Cell type: Myeloid cell, Brain
Cell Ontology: CL:0000763
Papers: Myeloid Cell and Transcriptome Signatures Associated With Inflammation Resolution in a Model of Self-Limiting Acute Brain Inflammation. Frontiers in immunology 2019 (PMID 31156629) | Neuroinflammation in frontotemporal dementia. Nature reviews. Neurology 2019 (PMID 31324897) | The CSF Profile Linked to Cortical Damage Predicts Multiple Sclerosis Activity. Annals of neurology 2020 (PMID 32418239) | Single-Cell RNA Sequencing of Childhood Ependymoma Reveals Neoplastic Cell Subpopulations That Impact Molecular Classification and Etiology. Cell reports 2020 (PMID 32783945) | Identification of a dysfunctional microglial population in human Alzheimer's disease cortex using novel single-cell histology image analysis. Acta neuropathologica communications 2020 (PMID 33081847) | ERICH3: vesicular association and antidepressant treatment response. Molecular psychiatry 2020 (PMID 33230203) | Molecular characterization of selectively vulnerable neurons in Alzheimer's disease. Nature neuroscience 2021 (PMID 33432193) | Inhibitory CD161 receptor identified in glioma-infiltrating T cells by single-cell analysis. Cell 2021 (PMID 33592174)
